Organism: Homo sapiens
Source: miEAA, NPInter mature

microRNAs (3):
- hsa-miR-324-3p
- hsa-miR-486-3p
- hsa-miR-500a-3p

microRNA set: FADS2
